Aeromonas phage 44RR2.8t: curated Gene Ontology annotations
Source: UniProt-GOA
Evidence codes: IPI physical interaction

identical protein binding (molecular function, GO:0042802)
- 16 (Terminase DNA packaging enzyme small subunit): enables, IPI with UniProtKB:Q6U9F0 PMID:22207623
